# Oophoritis

Organism: Homo sapiens
Source: Enrichr library Jensen DISEASES
Set type: genes associated with a disease
Resource: http://diseases.jensenlab.org/

Genes (9):
C8G ZP3 NLRP5 PZP ZP2 CD4 ZP1 IGLL1 NOBOX
